Transcription factor: FOXS1 (forkhead box S1)
Species: Homo sapiens
Database: ChEA3 tissue library, prostate
Content: genes co-expressed with the factor in samples of this tissue

Co-expressed genes (300):
TMEM119, BGN, PLVAP, ESAM, HBA2, TMEM204, THY1, GGT5, SP7, HBA1, CYGB, CHAD, IFITM5, APOE, DIPK1C, ADAMTS10, OMD, COX4I2, ENG, FRZB, CPZ, SOST, FCGRT, MMP8, CLC,
CTSG, ELANE, AHSP, APLNR, PRTN3, MPO, HBD, MS4A3, PRG2, PRSS57, PRG3, ENPP2, EPX, RAMP2, AZU1, RNASE3, ALAS2, AQP1, HSPB2, MMRN2, CEBPE, CLEC11A, ACP5, CXCL12, C1QTNF1,
GLT8D2, ARHGEF15, IGHV3-53, HBM, IGHV3-43, PHEX, GRP, IGHV1-69-2, BPI, TSPAN11, MMP9, LUM, RP1-241P17.7, IGLJ3, RNASE2, IGHJ3, BMP4, IGLV5-37, CCL14, PDGFD, SERPINF1, IGHV3-71, IGHV6-1, CDH15, PCOLCE,
IGHV1-58, CITED1, WIF1, GMFG, COL11A2, DMP1, DOK5, LSP1, IGHJ2, FAM156B, PLXDC1, CD4, LRP4, RAMP3, IGKV3-15, COL1A1, ADAMTSL2, IGLV1-36, IGHV4-61, ISLR, IGHV1-2, IGHV1-46, PRSS35, TPSAB1, IGLV4-60,
VASH1, NEUROD6, PMP22, COMP, IGHV1OR15-4, RP11-361C13.1, SH2D3C, FXYD1, IGKJ3, IGKV2D-24, IGHV3-21, IFITM2, IGKV2D-40, PGLYRP1, RP11-430K21.2, MEPE, IGHJ5, COL5A3, C1QTNF5, SFRP2, IGHV1-67, FBLN5, GDF10, GNPTG, DCN,
KRT18P6, CDH5, SYNDIG1, PHOSPHO1, ADCY4, SEPTIN4, RP11-1166P10.8, CST7, PDGFRB, LGI4, ITGB2, IGHV3-33, TIMP1, COX6A2, SMIM10, LRRC32, MT-ATP8, MMP2, IGKV3-7, SERPING1, NCAM1, IGHV3-54, MGP, ANGPTL2, IRX6,
CD248, HLA-DRB3, HLA-DPB1, IGHV1OR15-9, COPZ2, IGHV1OR15-1, RP11-294C11.4, CST3, PECAM1, PLXND1, SCARA3, IGLV4-69, MT-ND3, LHFPL6, IGHV3-7, KRTAP22-1, IGHV3-19, HLA-DPA1, CCN4, CHIT1, LMO2, RP11-294C11.5, HBB, C1R, VPS28,
VAMP2, RP5-1168A5.1, CYYR1, MYL4, BCL6B, IGLL1, RASIP1, CMKLR1, IGFBP7, APCDD1, HEY2, FAM20A, OSCAR, DTX3, IGLV3-1, SFRP4, IGLV2-14, IGKV3-11, ITGBL1, SOX18, NFATC4, CH17-212P11.5, IGKV4-1, KDR, EFEMP2,
IGKV2-28, IGKV3-20, MPP1, ABHD12, PAMR1, IFITM3, LYZ, MRPS18CP6, MCAM, IGLV3-29, OLFML2A, RFTN1, CD34, MCRIP1, ROBO4, RERGL, SLIT3, IGHV1-45, SRPX, EFHD1, MFAP4, RP3-431C21.1, SVEP1, NTRK2, IGHM,
VWF, HLA-DRA, PCDHGC3, IL3RA, AC099799.1, TNFSF12, PRCP, CH17-212P11.4, CMTM3, ENPEP, RCN3, RNASE6, IGKJ4, TCF21, CPQ, C1S, HLA-DQA2, FKBP2, IGHV3-6, IFI30, ELOBP3, IGHV3-20, PTPRD, AL513122.2, NXPH3,
IGHV2-26, YPEL3, RFC5P1, COMMD6, NUCB1, IGHV3-63, APOD, KLF1, KCNMB1, HLA-DRB1, COL4A2, MATN2, ENPP1, SOD3, IGLVIV-65, MFGE8, IGLV3-25, IGHV2-5, IGHA1, CCDC3, CEACAM8, MOXD1, COL15A1, ITGB3, A2M,
ISM1, IGHV4-34, ALDH1A1, CRYBB1, IGKV1-5, IGHV1-18, IGHG4, TNS2, GSN, HLA-DMA, MMP11, JAM2, HSPB2-C11orf52, RP11-1212A22.7, RAI2, AC018755.18, MT-ND6, RCAN2, SHFL, SPARC, ACKR1, RP11-452N17.1, ISCU, LIMS2, CD200
